Organism: Homo sapiens
Source: Probes & Drugs

Targets (12):
- MAPT (microtubule associated protein tau): biochemical pActivity 4.45
- TGR: biochemical pActivity 4.95
- PTPN11 (protein tyrosine phosphatase non-receptor type 11): biochemical pActivity 5.05
- GAA (alpha glucosidase): biochemical pActivity 4.4
- FBXO3 (F-box protein 3): biochemical pActivity 4.85
- ALDH1A1 (aldehyde dehydrogenase 1 family member A1): biochemical pActivity 4.45
- HSD17B10 (hydroxysteroid 17-beta dehydrogenase 10): biochemical pActivity 5.6
- HPGD (15-hydroxyprostaglandin dehydrogenase): biochemical pActivity 4.55
- KDM4E (lysine demethylase 4E): biochemical pActivity 4.6
- ALOX15 (arachidonate 15-lipoxygenase): biochemical pActivity 6.0
- SRTA: inhibitor; covalent
- FFP: biochemical pActivity 4.65

Compound: PD195193
